Gene set: benign ependymoma
Species: Homo sapiens
Database: Harmonizome dataset DISEASES Text-mining Gene-Disease Association Evidence Scores
Set type: disease
Association: gene-disease associations from automated text-mining of biomedical literature
Measurement: association by text-mining

Genes (85):
TSC2, GFAP, MTOR, SYP, TSC1, ENO2, OLIG2, RBFOX3, NPTX1, NF2, DPYSL3, RND3, SCGN, POLE, FBXO42, CHGA, SGCA, ACP2, FABP7, KCNJ3, NES, S100A11, NRCAM, GPNMB, HOXB13,
CALB1, VIM, SFRP4, ADGRV1, NEFL, RHEB, IDH2, HGS, FANCL, FKBP1A, TP53, MAP2, LGALS3, S100P, EGFR, AURKB, GRIA1, GLI2, NPY, SDF4, RPS6, FGF19, B3GAT1, ANXA1, CD34,
PXN, PKD1P6, DCX, TTR, MAP4, MBP, CRYAB, KRT18, SAG, GAST, EIF4EBP1, GLS2, CDK1, PKD1, SOX2, LGALS1, RPS6KB1, MIB1, CA2, F8, SMUG1, MEN1, KRT8, KRT20, CFH,
CDH1, KRT5, KRT7, PDGFRA, MYCN, AFP, ITGA2, BCR, MAPT, CD68
